Organism: Sus scrofa
Source: Gene Ontology annotations
Aspect: molecular function
Evidence codes: IEA electronic annotation

Genes annotated directly (3):
- POLR1B (RNA polymerase I subunit B): enables, IEA
- POLR2B (RNA polymerase II subunit B): enables, IEA
- POLR3B (RNA polymerase III subunit B): enables, IEA

GO term: ribonucleoside binding
Binding to a ribonucleoside, a compound consisting of a purine or pyrimidine nitrogenous base linked to ribose.
Identifier: GO:0032549
Parent terms: is a nucleoside binding
